sodium:proton antiporter activity
Drosophila melanogaster, Gene Ontology annotations

Enables the transfer of a solute or solutes from one side of a membrane to the other according to the reaction: Na+(out) + H+(in) = Na+(in) + H+(out).

Identifier: GO:0015385
Synonyms: sodium/hydrogen antiporter activity; sodium:hydrogen antiporter activity; sodium:hydrogen exchange activity; sodium:hydrogen exchanger
Parent terms: is a sodium ion transmembrane transporter activity; is a metal cation:proton antiporter activity
Aspect: molecular function
Evidence codes: IBA biological aspect of ancestor; IDA direct assay; IEA electronic annotation; IGI genetic interaction; TAS traceable author statement

Genes annotated directly (6):
- Nha1 (Na[+]/H[+] hydrogen antiporter 1): enables, IGI with SGD:S000002864, SGD:S000004128 PMID:18628302
- Nha2 (Na[+]/H[+] hydrogen antiporter 2): enables, IDA PMID:26324901
- Nhe1 (Na[+]/H[+] hydrogen exchanger 1): enables, IEA; IBA
- Nhe2 (Na[+]/H[+] hydrogen exchanger 2): enables, TAS PMID:25793441; IEA; IBA
- Nhe3 (Na[+]/H[+] hydrogen exchanger 3): enables, IEA; IBA
- VGlut (Vesicular glutamate transporter): enables, IDA PMID:27641622

Shown not to apply (1):
- Nha1 : enables, IDA PMID:26324901
